Disease: primary ciliary dyskinesia
Species: Homo sapiens
Database: Alliance of Genome Resources disease annotations
Description: A ciliopathy that is characterized by impaired function of the cilia lining the respiratory tract (lower and upper, sinuses, Eustachian tube, middle ear) and fallopian tube.
Identifier: DOID:9562
Synonyms: immotile ciliary syndrome
Parent terms: is a Ciliary Motility Disorders
Child terms with annotated genes: Kartagener syndrome (15); primary ciliary dyskinesia 55 (1); primary ciliary dyskinesia 46 (1); primary ciliary dyskinesia 47 and lissencephaly (1); primary ciliary dyskinesia 48 (1); primary ciliary dyskinesia 49 (1); primary ciliary dyskinesia 50 (1); primary ciliary dyskinesia 51 (1); primary ciliary dyskinesia 52 (1); primary ciliary dyskinesia 53 (1); primary ciliary dyskinesia 54 (1); primary ciliary dyskinesia 37 (1); primary ciliary dyskinesia 1 (1); Stromme syndrome (1); primary ciliary dyskinesia 21 (1); primary ciliary dyskinesia 22 (1); primary ciliary dyskinesia 14 (1); primary ciliary dyskinesia 3 (1); primary ciliary dyskinesia 29 (1); primary ciliary dyskinesia 12 (1); primary ciliary dyskinesia 11 (1); primary ciliary dyskinesia 32 (1); primary ciliary dyskinesia 18 (1); primary ciliary dyskinesia 7 (1); primary ciliary dyskinesia 6 (1); primary ciliary dyskinesia 28 (1); primary ciliary dyskinesia 19 (1); primary ciliary dyskinesia 23 (1); primary ciliary dyskinesia 34 (1); primary ciliary dyskinesia 27 (1); primary ciliary dyskinesia 10 (1); primary ciliary dyskinesia 16 (1); primary ciliary dyskinesia 25 (1); primary ciliary dyskinesia 5 (1); primary ciliary dyskinesia 13 (1); primary ciliary dyskinesia 33 (1); primary ciliary dyskinesia 35 (1); primary ciliary dyskinesia 17 (1); primary ciliary dyskinesia 9 (1); primary ciliary dyskinesia 15 (1); primary ciliary dyskinesia 30 (1); primary ciliary dyskinesia 20 (1); primary ciliary dyskinesia 2 (1); primary ciliary dyskinesia 26 (1); primary ciliary dyskinesia 24 (1); primary ciliary dyskinesia 36 (1); primary ciliary dyskinesia 44 (1); primary ciliary dyskinesia 38 (1); primary ciliary dyskinesia 40 (1); primary ciliary dyskinesia 39 (1); primary ciliary dyskinesia 42 (1); primary ciliary dyskinesia 43 (1); primary ciliary dyskinesia 45 (1); primary ciliary dyskinesia 41 (1)
Evidence codes: IEA electronic annotation

Associated genes (19):
- AP1B1 (adaptor related protein complex 1 subunit beta 1): implicated via orthology, IEA based on Ap1b1 (Mmu)
- PCSK5 (proprotein convertase subtilisin/kexin type 5): implicated via orthology, IEA based on Pcsk5 (Mmu)
- TUBB4B (tubulin beta 4B class IVb): implicated via orthology, IEA based on Tubb4b (Mmu)
- ODAD3 (outer dynein arm docking complex subunit 3): implicated via orthology, IEA based on odad3 (Dre)
- DNAAF6 (dynein axonemal assembly factor 6): implicated via orthology, IEA based on dnaaf6 (Dre)
- DNAI2 (dynein axonemal intermediate chain 2): implicated via orthology, IEA based on Dnai2 (Mmu)
- ZMYND10 (zinc finger MYND-type containing 10): implicated via orthology, IEA based on Zmynd10 (Dme)
- DNAAF19 (dynein axonemal assembly factor 19): implicated via orthology, IEA based on dnaaf19 (Dre)
- CIROZ (ciliated left-right organizer protein containing ZP-N domains): implicated via orthology, IEA based on Ciroz (Mmu)
- SLIT2 (slit guidance ligand 2): implicated via orthology, IEA based on Slit2 (Mmu)
- NME5 (NME/NM23 family member 5): implicated via orthology, IEA based on nme5 (Dre)
- SPEF2 (sperm flagellar and cilia associated 2): implicated via orthology, IEA based on Spef2 (Mmu)
- DNAAF5 (dynein axonemal assembly factor 5): implicated via orthology, IEA based on Dnaaf5 (Dme)
- DAW1 (dynein assembly factor with WD repeats 1): implicated via orthology, IEA based on Daw1 (Mmu)
- DPCD (deleted in primary ciliary dyskinesia homolog (mouse)): implicated via orthology, IEA based on Dpcd (Mmu)
- TTLL1 (TTL family tubulin polyglutamylase complex subunit L1): implicated via orthology, IEA based on Ttll1 (Mmu)
- DNAH5 (dynein axonemal heavy chain 5): implicated via orthology, IEA based on Dnah5 (Mmu)
- CBY1 (chibby 1, beta catenin antagonist): implicated via orthology, IEA based on Cby1 (Mmu)
- CCDC40 (coiled-coil domain 40 molecular ruler complex subunit): implicated via orthology, IEA based on ccdc40 (Dre)

Further genes annotated to more specific terms (44):
NME8, DNAAF1, NEK10, DNAL1, GAS2L2, RSPH1, DNAI1, ODAD2, CFAP74, CCNO, DNAH1, ODAD4, CLXN, ODAD1, DNAAF4, SPAG1, DRC2, LRRC56, TP73, RSPH4A, DNAAF11, CFAP298, STK36, DNAAF3, FOXJ1,
TTC12, DRC1, DNAH11, CFAP54, CFAP300, MCIDAS, RSPH9, MBL2, DNAH7, DRC4, CFAP221, DNAAF2, DNAH9, BRWD1, DNAJB13, CCDC39, CENPF, RSPH3, HYDIN
